GO term: Fc-epsilon receptor signaling pathway
Species: Rattus norvegicus
Database: Gene Ontology annotations
Description: The series of molecular signals initiated by the binding of the Fc portion of immunoglobulin E (IgE) to an Fc-epsilon receptor on the surface of a target cell, and ending with the regulation of a downstream cellular process, e.g. transcription. The Fc portion of an immunoglobulin is its C-terminal constant region.
Identifier: GO:0038095
Synonyms: Fc-epsilon receptor signalling pathway
Parent terms: is a Fc receptor signaling pathway
Child terms with annotated genes: positive regulation of mast cell activation by Fc-epsilon receptor signaling pathway (1)
Aspect: biological process
Evidence codes: IBA biological aspect of ancestor; IEA electronic annotation; ISO sequence orthology; ISS sequence or structural similarity

Genes annotated directly (5):
- Fer (FER tyrosine kinase): involved in, ISS; IBA; IEA; ISO
- Fcer1a (Fc epsilon receptor Ia): involved in, IEA
- Fcer1g (Fc epsilon receptor Ig): involved in, IBA; ISO
- Fcer2 (Fc epsilon receptor II): involved in, IEA
- Fcgr3a (Fc gamma receptor 3A): involved in, IEA

Further genes annotated to more specific terms (1):
Nr4a3
